Organism: Rattus norvegicus
Source: Rat Genome Database disease ontology annotations
Evidence codes: ISO sequence orthology; ISS sequence or structural similarity

Genes annotated directly (2):
- Fig4 (FIG4 phosphoinositide 5-phosphatase): ISO from CTD; ISO from OMIM; ISO from ClinVar PMID:16199547; 1 more
- Vac14 (VAC14 component of PIKFYVE complex): ISO from ClinVar PMID:17956977

Disease: Yunis-Varon syndrome
A syndrome characterized by skeletal defects, including cleidocranial dysplasia and digital anomalies, and severe neurologic involvement with neuronal loss. Enlarged cytoplasmic vacuoles are found in neurons, muscle, and cartilage. It is usually lethal in infancy and has material basis in homozygous or compound heterozygous mutation in the FIG4 gene on chromosome 6q21.
Identifier: DOID:0060589
Synonyms: cleidocranial dysplasia-micrognathia-absent thumbs syndrome; cleidocranial dysplasia with micrognathia, absent thumbs, and distal aphalangia; YVS
Parent terms: is a autosomal recessive disease; is a cleidocranial dysplasia; is a ectodermal dysplasia; is a syndrome; is a Micrognathism; is a Congenital Limb Deformities
